Organism: Homo sapiens
Source: Harmonizome dataset DISEASES Text-mining Gene-Disease Association Evidence Scores 2025
Set type: disease
Association: gene-disease associations from automated text-mining of biomedical literature
Measurement: association by text-mining

Genes (1605):
CSF3, GPT, ERBB2, CSF2, CD4, CSF3R, UGT1A7, UGT1A1, CD8A, UGT1A8, UGT1A4, UGT1A10, UGT1A6, CD34, CRP, CD19, IL6, ELANE, HAX1, CYP3A4, CD274, ALB, BTK, FLT3, EGFR,
TNF, IFNG, SLC37A4, TP53, CDK4, KIT, IL2, IL3, IFNA1, FCGR3B, CD38, FCGR3A, EPO, DPYD, IL1B, MTOR, PIK3CA, CTLA4, BCL2, SBDS, IL10, THPO, CD33, PIK3CD, GFI1,
ABL1, CXCL8, PARP1, KRAS, PIK3CG, AKT1, G6PC3, TNFRSF8, PIK3CB, NCAM1, BRAF, MPO, GPT2, PDCD1, KDR, JAK2, JAGN1, IFNA2, PTPRC, IL1A, CD22, IL17A, STAT3, ITGAM, ALK,
RUNX1, JAK1, CXCR4, CD52, ABCB1, TACSTD2, LOC102723407, BRCA1, CD5, ESR1, ASXL1, TPMT, TYMS, VPS13B, CD28, ASPG, IL15, BCR, WAS, GATA2, PPIG, NPM1, IFNA17, HDAC9, SLC35A2,
UGT1A9, CEL, IL4, MCL1, SRP54, PGR, TNFRSF9, MYC, FLT1, IFNA5, SYK, IFNA6, ITGB2, TET2, NRAS, IFNA7, IFNA4, BCL2L1, JAK3, IFNA10, IFNA14, IFNA21, IFNA16, IFNA8, F3,
IFNA13, B3GAT1, KLK3, MPL, PDGFRB, CXCL12, TGFB1, CD7, PSMA7, RET, CD177, ABCG2, BRCA2, CD79B, FOXP3, IDH1, FUT4, CD40LG, F2, SRC, ATM, NUDT15, CDK6, IL3RA, PTEN,
VPS45, CD27, CXCR2, CCL2, PIK3C3, STAT5B, CCND1, DNMT3A, TLR4, CYP3A5, CDKN2A, PRF1, CD80, CEP70, KITLG, B2M, LTF, CD2, TNFSF13B, CYP2C19, IL7, PDGFRA, MME, MYD88, IDH2,
UGT2B7, CD40, CEACAM5, ATP4A, CLEC7A, ATP12A, USB1, IFNB1, CCL3, CXCL10, CRBN, NFKB1, PRTN3, SLCO1B1, TYK2, SELL, ANPEP, CXCL1, FASLG, IL18, UGT2B10, FCGR1A, TYMP, CEBPA, PDCD1LG2,
TLR2, AP3B1, ACKR1, UGT2B15, CYP19A1, CD86, MDM2, UGT1A3, UGT2B28, UGT2B11, UGT2A2, UGT1A5, UGT2A3, CASP3, ITGAX, CYP2C8, CSF1R, EGF, CYP2C9, ABCC2, UGT2B17, CDA, STAT1, UGT2B4, MET,
CHEK1, SRSF2, CD247, SLAMF7, CAMP, IKZF1, ITPA, CARD9, CD79A, ICAM1, INS, TOP1, PARP2, HP, TLR9, CYP2D6, AURKA, ERBB3, CD47, PIK3C2A, FLT3LG, ROS1, BCL6, ERCC1, GPRC5D,
ETV6, CTSG, STAT5A, MGMT, IL5, GZMB, IL11, GATA1, CSF1, FGFR1, DHFR, DHFR2, LCK, TNFRSF17, IGF1R, CDK9, HLA-A, CYP1A2, DNAJC21, HAVCR2, FCGR2A, AR, EZH2, FLT4, CCL5,
SDC1, U2AF1, HIF1A, MYOM2, BAX, DOCK8, ZAP70, CYCS, SPI1, CKMT1B, CKM, CKMT2, LRBA, HSP90AB1, IL13, IL22, CKB, HSP90AA1, ACE, ANXA5, NTRK1, ITK, CCL4, ITGAL, BCL2L11,
DCK, AURKB, IL7R, LAG3, CD276, LYN, PTPN11, PLCG2, FOLH1, BCL2L2, PALB2, LYST, XPO1, CHEK2, ERBB4, SLAMF1, WT1, FGF7, ADA2, WEE1, SLCO1B3, CYBB, MATK, PLK1, CEACAM8,
MMP9, ADA, KLRK1, C3, GINS2, H3-3B, GFI1B, PAX5, CCR7, CLPB, TLR7, H3-4, H3-5, H3C13, CXCL2, H3C12, CTNNB1, PMAIP1, DNMT1, CDK2, CALR, CAGE1, TNFRSF13B, XIAP, CEBPE,
PECAM1, SAMD9, ITGA2B, CDK1, GAPDH, IL1R1, TNFRSF4, IDO1, CXCL9, HGF, PXDNL, RAG1, AK2, ACTB, PXDN, ABCC1, CR2, SLC29A1, MUC1, TEK, FN1, TOP1MT, CD44, ZRSR2, JUN,
ICOS, IKZF3, CYP2B6, IGF1, CD68, UNC13D, CASP8, SELP, MAPK3, BIRC5, RAD51, IL2RA, KMT2A, FANCA, TFRC, MTHFR, AXL, CARD11, MAP2K1, FCGR2B, IL17F, RPS19, FGF2, ACE2, VCAM1,
SIRPA, IL6R, RARA, IL17RA, DNTT, CXCR1, IFNL3, HLA-B, ANKRD26, NOTCH1, PGF, CCNL2, CLEC6A, CCR2, SELE, GSTP1, CD69, XRCC1, CASP9, SRP72, SAMD9L, CD59, IL9, CCR5, CLEC12A,
NCF1, TLR3, CD55, ARG1, IRAK4, FGF4, FGF3, AFP, FGF6, FGF18, CD1D, NECTIN4, DDX41, FAS, IL1RN, FGF20, ERCC2, LAMTOR2, FGF16, FGF22, TNFRSF1A, FOLR1, RPS14, ITGAE, FGF17,
FGF5, FGF10, IL2RG, TERT, FGF9, VWF, NLRP3, FGF8, SETBP1, ERVW-1, CD70, BRD4, RAC2, HAMP, FCGRT, IRF4, RAG2, CD37, RUNX1T1, CXCL5, EIF6, CDKN1A, CASP1, CD1C, CD163,
ORM2, HDAC1, ERV3-1, RAD51C, IFNAR1, PTGS2, TNFSF11, ERVFRD-1, ABCC4, SST, PGM3, CYP51A1, STXBP2, TLR8, NCF4, TBCE, CTAG1B, TIGIT, FCRL5, GART, PRKDC, ATR, COL18A1, STAG2, VEGFB,
MBL2, CP, STX11, ORM1, NF1, TNFRSF10A, HDAC6, LAMP1, STK4, CDC42, RAB27A, CYBA, VEGFD, FGFR2, RAF1, PTX3, CYP2A6, MSLN, RPS6KB1, KDM1A, SPN, HSPA5, RPL35A, TK2, NOD2,
CDH1, MYCN, TNFRSF13C, CDK7, B3GAT2, PADI4, MLH1, CTRL, C5AR1, HMGB1, ANGPT2, CXCL13, TCHP, BCL2A1, SLC28A3, CD1B, IRF8, HDAC2, NFKBIA, DHODH, CRH, MX1, EML4, POMC, CXCR3,
NCF2, TLR1, MDM4, FGFR3, CD1A, CD24, CREBBP, MECOM, DKC1, KLRC1, HLA-DRB1, PF4, UMPS, GUSB, TLR5, SOCS3, ITGB3, SH2D1A, CCL17, CD1E, DNAH8, EIF4EBP1, CTSB, CCL20, AZU1,
VEGFC, EP300, IRAK1, PROM1, LCN2, RPL11, CD58, TNFRSF10B, GATA3, TRAF6, CD209, RPL5, SLC47A1, IRF3, CD48, SLC19A1, CDK12, CYP17A1, TNFSF10, CTSC, MEFV, GNRH1, PLG, PIGA, KMT2D,
STAT2, STAT6, KLRD1, CGAS, MLLT3, PIK3R1, TOP2A, CCND3, SLC44A2, FANCC, DIABLO, TIRAP, IL33, BPI, HRAS, REL, FKBP1A, MAPRE2, ARID1A, THBD, CDKN1B, PMEL, GP1BA, SLFN11, CHGA,
TCL1A, TBX21, MSH6, STUB1, CISH, MMP2, EIF2AK3, NCR1, ARG2, PSTPIP1, MYB, NPPB, RRM1, DNAJC19, GSK3B, RAD50, IFNGR1, GSTM1, TIA1, TGFA, SLC28A1, CCNE1, FANCD2, IDO2, AIRE,
EPCAM, IL12RB1, SCARB1, GYPA, KIF11, TG, SLC47A2, HDAC11, MSH2, H2AX, XRCC3, IKBKG, ENO2, CCL11, ATRX, WIPF1, ANGPT1, EWSR1, PARP3, MYH11, CXCR5, CD36, HSPA4, CCR1, HLA-C,
SCARB2, EFL1, VAV1, DEFB4A, STAT4, TRIM21, CXCL11, TP53BP1, IMPDH2, HPS4, RAD51D, CCRL2, SERPINA1, CD74, MAGEA3, CCNA2, TINF2, RPS26, COLEC10, RB1, AICDA, MAGT1, NT5E, BCL10, CLEC4E,
NKTR, SLC22A16, CD46, AURKC, SIRT1, PHF6, CCR6, CX3CR1, TNFAIP3, SAA2, CCNA1, CYP27A1, CREM, SLC39A6, CCL22, CES1, EPOR, SAA1, SYP, RPS24, HDAC3, RHOA, CDKN2B, GINS1, TCL1B,
ITGA4, MAF, CD3E, THY1, G6PD, STK11, RTEL1, HCK, LMO2, IRF7, LTA, IL10RA, ANXA1, MVK, CLDN18, FOXO3, TMPRSS2, FER, CR1, CCNB1, TTR, BLOC1S6, BRD2, CD200, PMS2,
SMAD4, SLC22A1, SEC61A1, IL15RA, H6PD, TOP2B, SPARC, BLNK, EPHA2, SELPLG, CALCR, KIF5B, ATP7A, SOCS1, NTRK3, TREM1, HMOX1, PLEK, E2F1, WDR18, FOS, ENG, TNFSF9, PPARG, FCER1G,
LBP, HPS3, ENTPD1, AVP, BCORL1, IFIH1, CD63, TLR6, SLC22A8, PIGW, CES2, MT1E, TPO, DDX53, THBS1, BRD3, PLEK2, CCL19, SHH, CD99, BIRC3, BLOC1S3, HOXA9, SPP1, HPRT1,
TACR1, FOXO1, CASP10, FANCG, NOP10, NLRC4, RPS17, CTSS, NHEJ1, VIM, MAPK8IP2, DCLRE1C, SLC35C1, TSC2, PCNA, NUP98, CDC25C, TYR, CSNK1A1, BRDT, CFLAR, SH2B3, FYN, MALT1, SERPINE1,
LEF1, DLL3, REN, VKORC1, HPS6, FOXM1, CLEC4D, FPR1, HSH2D, LIG4, G6PC2, DNMT3B, H2BC21, BMX, GRB2, NCR3, SRP68, KDM6A, NHP2, ELN, IFNL1, MMP8, HBB, DEFB1, PPBP,
PTK2, TCF3, APAF1, CSNK1E, HPS5, PNP, NOD1, RPS10, HLA-DQB1, CDKN3, PF4V1, CADM1, PRDM1, MRC1, IL17RC, EIF4E, TBK1, NAAA, FANCL, LYZ, NRP1, INSR, ITGA2, AGT, HTRA2,
CA9, IFNAR2, PPM1D, GPX3, FCN3, IL2RB, IL31, HRK, PI3, IGF2, BCL11A, SLC22A2, SLCO1A2, IKBKB, MEIS1, KRT7, ABCC5, RELA, CD99L2, CBL, SSTR2, BARD1, MASP2, FOLR2, LEP,
XDH, SLC28A2, SMARCD2, NOTCH2, AOC3, TNFRSF18, SOX2, OSM, TAC1, FCN1, EIF2AK2, CCND2, CD81, NR1I2, AAK1, CCR3, LOX, DOT1L, CCR4, TSR2, WDR1, UBAC1, XRCC6, FPR2, IL4R,
RTN4IP1, HSPB3, CRLF2, GPX2, MMP3, CALM3, DEFB103A, PRKCB, CSF2RA, ERCC6L2, SLC2A1, CD83, WRAP53, BECN1, GPX7, NR3C1, RHD, AP3D1, PSMB9, FANCB, AGL, MMUT, DNM2, C4A, KAT2B,
KRT20, P2RY1, SMARCA4, DPP4, ANXA8, LCLAT1, ADAMTS13, CALML5, HLA-E, GPX5, GPX6, ITIH4, HNF4A, CFP, HLA-G, GLB1, TAL1, HMGCR, GPX8, BBC3, MAPK8IP1, CALML6, CALML4, CARMIL2, PCSK5,
TAMM41, CALML3, MYH14, NELFCD, EDN1, IL6ST, KNG1, STIM1, LGALS9, CCL7, TIFAB, AGK, CPLANE1, NPTXR, FADD, GP9, CCL21, PTH, BTLA, IFNGR2, EGR1, PLAT, IL23A, NCOR2, ABCC3,
ROR1, RTL10, FIP1L1, ITGB1, MB, AKR1C3, CORO1A, TNFRSF11B, SSX2, P2RY12, TTC7A, HDAC4, FBXW7, IRF9, SERAC1, FGFR4, NFKB2, RAB11B, MAPK1, PARG, ICAM2, CNDP2, GNLY, ISG15, HTR2A,
SLX4, AHR, TXN, GPNMB, NUP214, HDAC8, CEBPB, IL10RB, AKT2, KCNH2, AREG, CDH5, BIK, WASL, FGF13, ACP5, CCDC6, MAGEA4, KLRC2, SNAI1, GCG, IZUMO1R, SLC29A2, HDAC10, GZMA,
NGF, SETD2, CTRB2, CTRB1, LY96, IL19, IL17C, CD226, FANCF, MTR, H2AC18, IRF1, RELB, KRT5, EVPL, RPTOR, ENOSF1, ATG5, DKKL1, MAOA, UNC93B1, IGFBP3, XBP1, DIAPH1, ACKR2,
TXK, TRAF3, MSN, RNASEH2A, GFM1, PVR, TK1, NQO1, FOLR3, F8, TNNI3, CREB1, HPGDS, ASS1, PRMT5, PLCG1, EPAS1, GRP, ORAI1, TIMP1, TCIRG1, H2AC20, NCR2, SMAD2, PRL,
CFL1, C3AR1, MIF, XRCC5, NFE2L2, ADAM17, NEDD8, SERPINC1, NRG1, PBX1, IFNLR1, GSTA1, HCLS1, SRGN, PSMB8, MAPK8, CCNT1, RICTOR, POU5F1, FANCE, FERMT3, C5, GLI1, RASA4, CBR3,
PLK3, MCM4, FANCM, CDC25A, GADD45A, KAT2A, BCHE, IL1RAP, HRH2, NTRK2, RUNX2, SERPING1, BCL2L10, TNFSF4, MRTFA, RTN4R, FANCI, CIITA, CASP7, CD207, IL23R, CYP2E1, PDPN, CHUK, ADM,
MPEG1, POLE, BSG, DICER1, SRP19, CD101, SLCO6A1, CENPE, ALPI, TSLP, MST1R, AOX1, CD244, CYP1A1, FPGS, DYNC1I2, SSB, H4C6, ALPP, PRAME, ZNF341, BAK1, SERPINB1, PKM, PLK2,
CEACAM1, UBA1, SMO, DTNBP1, SMARCB1, AFF1, SIGLEC1, IMPDH1, H4C7, MMAA, SLC5A10, KEAP1, CRKL, APOE, TWIST1, MLLT1, CDK5, FOXN1, IL25, TGFBR2, BLK, SLC5A2, LGALS9C, BDNF, DCTD,
CFTR, CLEC4C, CFL2, IL21R, ZFPM1, SOX11, FXN, LGALS9B, CD248, RAD51B, RCOR1, ARPC1B, MRE11, MAOB, BIRC2, CAV1, SLC44A4, C1S, IRS1, ALDH1A1, RECQL4, BGLAP, BHLHE22, MOG, FYB1,
TNFRSF1B, CBFB, PTCH1, CTC1, ULK1, RORC, BMI1, CDKN2C, NOS2, PIK3R2, COMMD3-BMI1, KMT2C, KIR2DL1, SULT2A1, RAD21, IL16, DEK, MMADHC, CCK, MICB, JAG1, CST3, LAMP2, RPL26, LIF,
CAMLG, CUX1, PTPRN, FCN2, LGALS3, AKT3, S100A12, RASSF1, TNFRSF14, RPS6, NOS3, RIPK1, PACSIN2, HSPD1, CCNH, KLF1, MAGEA1, MAD2L2, TUBB, LOC102723996, RUNX3, ATG7, SLC22A7, GDF15, CUBN,
F7, PRKCD, APP, CX3CL1, BOK, DOCK2, CD9, ATIC, IL13RA2, SHC1, IRF5, HAVCR1, TRNT1, FURIN, AIM2, KCNN3, TUBB3, POTEF, REG3A, SAMHD1, TCN2, SOS1, GP6, IMMT, ESR2,
CSF2RB, SEPTIN3, LTB4R, SMARCAL1, MLLT10, EOMES, NCOA4, AKR1C1, AKT1S1, SLC34A2, RPL31, MMP1, CXCL3, CUL4A, AGER, RRM2, EREG, PTGS1, HPS1, ALPG, PML, NOTCH3, MEN1, ADORA2A, STX19,
NAMPT, EEF2, SLPI, PIK3R5, ARRB1, HBEGF, IGLL1, RASGRP1, ERCC4, ARAF, PLAU, AP3S1, TMEM70, BRIP1, FGF1, ARRB2, VPS13A, RAD54L, TGFB2, ATP7B, TYRP1, FAT1, CDH17, COMT, LMNA,
CYP1B1, GDNF, ACO1, SLC35A1, KLF4, ICAM3, SIGLEC9, CDKN2D, SRPRA, NAALADL1, TWIST2, DAXX, SOD1, TDP1, SMAD9, POLE2, TMC8, ABCE1, ALPL, CPA3, CLU, CIB1, DKK1, CCL8, MUC16,
RPS29, MYSM1, NKX2-1, MASP1, C4B, SLC31A1, PRSS57, GAST, PRKACB, PLK4, PRKACA, TACC3, GPC3, MS4A1, LCP2, GSDMD, PRKACG, TIMM50, CD6, LRP4, BMP2K, CDH2, GGH, MYH9, PDE4A,
SMAD3, EXOC6B, DPYS, TNK2, ZEB1, ABCB7, EDNRA, KRT18, PDGFB, APCS, DAPK1, CRLS1, RPS15, TBL1X, KRT19, RGMA, FGR, KIR3DL1, KAT6A, AGO2, NANOG, ICOSLG, CCNT2, MTRR, RPS6KA1,
PROCR, RPS6KB2, MAPK14, VASP, STARD9, ABCC10, VSIR, ZNF77, PROK2, FBXL4, RDX, AMBP, PARN, CDX2, RFXANK, SUZ12, DDX3X, VTN, OPA3, LMBRD1, PNPLA8, SLC5A5, HOXB8, CCNE2, HCST,
YAP1, MAPT, VDAC1, APOH, POLD1, PPIA, LLGL2, CTPS1, ABCB11, FUS, SLITRK6, TGFBR1, APEX1, LCP1, TNFRSF25, C5AR2, PTK7, PTMA, GP1BB, CHIT1, RABIF, LIG3, ZNF274, CCR9, BAALC,
GPX4, PAXIP1, PTPN22, DUOX1, CDC45, INPP5D, CLDN1, CYP4F2, SQSTM1, NECTIN1, PRKCA, GZMM, PIM2, TTK, KIR2DL3, TGM2, STMN1, ITGAD, KLRG1, GFAP, CARD14, ADAM10, SOD2, ZBTB16, FCER2,
VPS13D, N4BP2L2, SRPRB, TNKS, NAPSA, RBM8A, SMPD1, CLEC1B, TCN1, GSR, GLIS2, MARK3, VIP, TOPBP1, DDB1, CDC7, IL26, HTN3, PTHLH, LRP1, IL36RN, CTTN, STING1, CTSD, LDLR,
MATN3, PARL, SLC22A6, IGFBP2, MERTK, PGM1, DLL4, CEACAM6, BAD, RPL15, RASA1, MRPS7, F2R, TPM3, GUCY2C, PPARGC1A, BMF, UCK2, IL12RB2, ACHE, TPX2, BACH2, VTCN1, CD3G, DEFA1B,
MOCOS, SOS2, IGLL5, DUSP22, PDGFA, IFNW1, FEN1, PRPF8, WNT5A, SSTR5, TOX, ATRIP, STEAP1, UNG, S1PR1, OR4D6, POLB, SUCO, ALCAM, IL18BP, DNASE1, SIRT2, TYROBP, NFE2, NFATC1,
ABCG1, INCENP, GLS2, NCOR1, DUSP1, EEF1A2, PIK3R3, ERCC6, SNAI2, TSHR, ACR, OXA1L, CPA4, TPBG, NPPA, HOXA11, PCSK7, EEF1A1, TYRO3, UPB1, NLRP1, BUB1B, TTN, CCL1, POLR2A,
PTPMT1, PAF1, DNASE1L2, SPAM1, ULBP2

Gene set: Neutropenia
